H3K27ac skeletal muscle myoblast hg19
Homo sapiens, Enrichr library ENCODE Histone Modifications 2015

Set type: genes marked by a histone modification in a cell type, from ChIP-seq
Resource: http://genome.ucsc.edu/ENCODE/downloads.html

Genes (2000):
H2AC15, ZBTB5, KCNJ2, PUS1, ATP11A, SETDB2, HLA-L, ATG12, RCAN1, PIGS, FAM114A2, TPCN2, TBC1D14, FUBP3, LOC439994, VPS54, SLC12A6, ZNF22-AS1, NUDT16L1, IDH3A, BAZ2A, FLVCR1, TMX2, GCN1, ANAPC7,
CDC26, RMDN3, TM2D3, TRIM8, WARS2, OXSM, IFIT2, MPHOSPH6, THOC5, SNRK, CCNF, ALG8, TNKS2, ALKBH4, MRPL27, LOC100506668, LOC100505633, STOML2, FECH, LOC100132774, FBXO3, TSPYL2, GMPPB, TBC1D25, NOP9,
AP3M2, NDUFB3, RHOT1, EEF2K, PAN2, NAPG, SAP18, USP24, PAK1IP1, DNAL1, NICN1, PATZ1, SUCO, BTD, HMGA1P7, RO60, ASPM, GPALPP1, TRIP4, RNGTT, MIEN1, RPL36AL, IFIH1, KRCC1, FHIP2B,
ADRM1, MED7, PSME3, MEGF8, RPF2, ALG9, EEF1G, AUP1, NDUFA2, UBE2A, CCDC7, BBLN, ZNF30, NSUN5, ZNF641, LOC100507240, DCAF7, KTN1-AS1, SON, FAHD1, SLC35A4, IGF1R, HIGD2A, CHAC2, VWA8,
KIF18B, COPS2, NPEPL1, MTARC2, MFSD2A, PSMG2, POLR3C, FANCA, TRIP12, CCT6A, MRPL1, BRCA1, PNMA8A, BEND3, NAP1L3, JDP2, XIRP1, SCLY, ATP8B1, NSUN3, RMND1, ADD1, AURKAIP1, CDC27, PLEKHM1P1,
PRDM10, CAMSAP1, PIAS4, SNF8, EHMT1, JPX, WDR53, PTRH1, ZNF420, FAM151B, PCDHGB2, SPC24, EXOSC1, MLLT11, CBY1, CIAO2B, DNAJC30, IFT74, DNAJC28, ATG3, PES1, MRPS18A, PCYT1A, ZNF461, DNAJC18,
CHCHD1, RHOQ, SESN2, PIKFYVE, UQCRC2, APMAP, GPR137, RMC1, PLAAT4, C15orf40, NDUFB5, TGFB1I1, TMED8, PSMC4, TIMM21, WDR6, CSTF1, RBBP4, SPAG16, SPIDR, DPAGT1, DCAF15, IFITM3, PEX11B, UPF3B,
DEMA1, PIGF, FANCD2, TRIM14, TAPBPL, EIF2B5, TEX22, CLCN4, CEP44, SMURF1, NUP188, METTL4, HSPB2-C11orf52, CBX1, SMNDC1, ZNF582, FAM156A, SUGT1P3, CEP350, SMDT1, PEX7, PSMD13, EFCAB7, BPHL, ABT1,
MTRF1, POLR3H, ACOT7, INTS15, KNL1, ZNF445, XTBD1, LOC728752, PRORSD1P, PRICKLE3, RPA1, RUSF1, ST3GAL3, LINC-PINT, TNFRSF14, PALB2, DYNC2I2, WDR70, NVL, ZNF528, H3C7, ZSCAN30, GATC, BORCS6, GTF3C1,
CPSF2, NELFA, MIRLET7I, PARP10, CARD8-AS1, UBE4B, ZSWIM7, ZNF777, LOC729506, GRPEL1, BOK-AS1, EMC7, PTK2, PLOD3, PRKAG1, TSPAN31, CMSS1, TAF1A, SHISA2, CASP4, SUGP2, SLC17A5, IFT56, FKBP11, E2F5,
MIPOL1, ELMOD3, BTBD7, SPATA2, NOLC1, PDCD2L, GNPAT, CCT6B, ERH, TRIP6, CHAMP1, TMED1, CXCL8, HDHD2, MTIF2, STAT1, CWC25, RPN2, MIR4651, ELMO2, TMEM256-PLSCR3, MFAP3, C2orf68, DCTN5, PRMT2,
LIMA1, MAP2K7, ZNF559-ZNF177, KRAS, CPEB4, AGO2, EIF2B2, MAN2C1, FUT2BP, TMEM67, WDR91, EMB, MRPL52, BCKDHA, HES4, ARV1, TRAPPC11, LOC100288846, LOC100130992, SLC10A3, LOC219347, SWAP70, B3GALT4, NMT1, LOC641298,
ANAPC1, AQP11, BAG1, KMT2E-AS1, PTPA, ZBED8L, TTK, NDUFA9, NBPF1, PJA2, GID4, TRIM9, SGF29, TSPAN12, GJD4, DGAT1, SRRT, MDK, ARMC6, PHKB, KIF24, ERN1, KLHL31, COPG2, FBXO11,
SLC38A10, ZFYVE21, TXNIP, ERMAP, STARD5, BMS1P4, CRIPT, DPP4, MPHOSPH10, MRPL20, METTL27, SEC23A, SENP3-EIF4A1, KLHL4, DNAJA1, PRXL2B, COL25A1, KNOP1, ARMCX4, ACP2, GRAMD1A, SETD4, RAPGEF2, C19orf25, SELENOS,
OSBPL7, SLC2A13, LOC440600, IFI16, HNRNPA1L2, LOC100506746, H4C16, MXD4, ACY1, RBM15, KLC4, CLCN7, S100PBP, ZNF333, RAD1, EEF1D, RARS2, NDUFAF4, TRAPPC8, SAC3D1, C1GALT1C1, MOAP1, ZNF222, POLR3F, H1-1,
CTSD, BROX, EID3, TMEM203, FAF1, ZNF227, AMMECR1L, SEPTIN7P9, PRKRIP1, AIP, LOC554206, TAPT1-AS1, SLBP, MDGA1, PHETA2, AKAP7, RNF19B, BRMS1, ZNF740, MRPS26, ING2, ACTRT3, MRPL58, ARB2A, GTF2H1,
TIMM44, IRAK1BP1, ECI1, RPIA, WDR45, UBXN1, E2F7, PAF1, FEN1, POLG2, ZNF671, MNS1, POGLUT1, VAC14, SLC25A45, RAB12, ZNF33B, HSD17B11, ACTR5, MAGI1, RUFY1, MRPL11, LRRC20, TLCD3A, IPO5,
PMS2, SLC38A6, EIF3I, SND1, PCMTD2, TRAPPC6B, LOC100505715, OXLD1, SLC25A16, IKBKG, ZNF75A, COA6, LOC399815, SNAPC2, TMEM250, RPLP1, BRD10, C16orf46, ZNF391, HOXB7, UBA52, LOC400604, NRP2, CBL, PITPNC1,
RFT1, WDR97, PKN2, PUS7L, SLC7A5, SNORD15A, APAF1, SIRAL1, ZNF554, TMEM179B, INTS13, NUTF2, HSPE1-MOB4, ARL2-SNX15, ENTREP3, CCDC157, CDK8, RABEPK, RNF139, KHDC1, BIN1, ZNF614, MINDY2, DENND4A, GLIPR1L1,
POLH, LYST, GRIPAP1, RWDD4, MRPS21, TMEM161B, TTN, BTN3A3, EIF3J, SQSTM1, RRN3, C9orf78, DKFZP566F0947, FAM174C, FRG1BP, C1orf35, SMARCD1, ATF6B, CAVIN3, ZNF180, SSBP1, ZNF566, TMEM143, HRH1, ZBTB17,
SAXO6, MIR424, UBE2S, OSR2, PLBD2, C11ORF48, THYN1, MEAF6, HSDL2, MASTL, LAMB2, NDC80, NUP88, FGF5, PLEKHA1, DYM, PPP2R3C, GABPA, TOGARAM1, LCLAT1, TAF2, EXOC5, TRAIP, SAYSD1, THY1,
PLPBP, ABHD6, LOC100129427, CCDC138, PHAF1, TIMMDC1, ATP6V1E1, MON1A, GNL2, POP4, DCK, SNX16, PARPBP, LETMD1, SENP3, SLC26A2, DSN1, MFSD1, KCTD5, KBTBD3, UBR1, POLR3A, PNKP, PRPF4, LRRIQ3,
ZNF425, ERP44, CRAMP1, UBE2D4, ZFAND4, PLD6, AHSA1, KLHL18, TOMM22, RASSF8, SIRT5, SPAST, LOC100130872, SF3B2, ZNF83, COMMD6, NUP107, LRRC8B, TNKS, REEP4, HCG25, MED6, ZBED8, RPP25L, ZNF544,
SLC35H1, TOMM6, ZNF79, GALNT11, TRIM41, TMEM131L, SOS1, THSD1P1, DENND2C, ZNF789, ZNF133, CPSF1, INTS4, KAT6B, SCARNA13, INTS14, SSBP4, EEF1DP3, PACRGL, CRTC1, ZWINT, ZBED5, ATP6V1C1, PSAT1, PSIP1,
LOC644714, ZNF799, ZFYVE16, CSGALNACT2, BEND6, TUBA1B, CDC42SE1, ZNF653, CLYBL, PISD, RPS21, RPAP2, LEO1, ASTE1, MED28, TNFAIP3, MPPE1, ALDH4A1, CD109, TARBP2, ZNF652, DNAJC27, TMEM127, VAMP1, MTSS1,
CSNK1G2, MECR, TCN2, PSMC5, ZBTB20, DTX4, FZD1, TSC2, RPS13, WDR48, TVP23B, WASH2P, CDK11A, VPS33A, MRPL43, LOC100288842, LOC645431, TRAP1, CYP46A1, VPS11, WASHC2C, TRAPPC2, GGPS1, ZNF354C, UBAP2,
METTL23, CHST14, FAM13A, LIG1, NOP2, ISCA1, AP5M1, RHOV, SLC7A6OS, CHD8, NIPBL, ZNF615, BLM, SLC25A25, ZNF81, MRPL24, SBDS, CARINH, ZNF300P1, TIGD6, NDUFS1, MED16, SOS2, FMO5, STPG2,
ARHGAP42, RWDD2B, FAM174A, USF3, STAM, PRPSAP1, CDAN1, AKR1C3, PSMC3, C21orf91, AIDA, MAP3K13, KAT7, CDK9, MIR611, FAM161B, LRPPRC, SH3RF2, SP140L, HBP1, HDAC7, AURKA, LOC255512, URGCP, TECPR2,
SLC10A7, WDPCP, RIMKLB, SRRM1, ROPN1L, RRP7A, TERF1, AFAP1L1, XKR8, PLOD1, CCDC174, LOC100505681, RPS9, LOC100132707, FAS-AS1, SUPT6H, COPB2, POLR1C, SDHC, OGFRL1, YJU2, PLXNA3, MRPL2, EXO1, AP3M1,
PRPF31, ASH2L, NDUFV3, TRAPPC13, ZNF134, RASA1, GOLM2, ORC3, ZDHHC6, USE1, UBE2W, BLTP2, CDC40, PEX11G, RTKN2, TMT1A, ACOX3, TMCO6, ABHD13, MED8, VPS51, RCSD1, NUF2, HDDC3, VMP1,
MOB3C, STAG3L4, TUBA1C, TWSG1, CREB5, GGH, KHDC4, PTCD2, LOC100506178, RBM18, ZNF749, ZDHHC17, LRRC73, ZNF836, GET4, MESTIT1, TAF10, RPAP3, ETF1, KNSTRN, PYCR2, RAMAC, CNPY4, ACOT13, LOC100134713,
HS2ST1, RANBP2, DDO, TAF5, TXNL4A, ZFAT, CHST11, MRPS27, SFT2D1, STT3A, ATP9B, GNL3L, CHTF18, DONSON, PCNA-AS1, CANT1, MAPKBP1, NOC4L, LOC550643, ING4, RCBTB1, RASGRP3, FCHO2, FBXO48, DRP2,
STRADA, CCS, UEVLD, HELZ, LOC100131067, MRPL50, SLC60A2, CDIPT, TTLL7, USP45, TMUB2, CCNT2, SELENOK, SNORD139, NDUFAF1, DEDD, NDUFS7, MAP3K7, ID4, PICK1, TMEM258, CREBL2, IGF2BP3, CDK2AP2, LRWD1,
CKLF-CMTM1, DYNLRB1, G6PD, TMEM14B, HEBP2, LOC100505702, MCRS1, NOPCHAP1, STARD3, SMYD4, DNAJC27-AS1, HMGCR, CHMP1B, RCOR1, YTHDF3, PFKL, PROB1, ANAPC16, CYB561A3, ATG4C, TMEM230, SLC71A2, H4C8, APEX2, MAN1A1,
ABLIM2, CREB3, REL, DNAJC19, OSMR, BIRC3, DDOST, ZNF704, PDE7B, ZNFX1, ILK, GET3, GGCT, SMARCA1, KBTBD4, CEP104, PLIN2, EPSTI1, NUP155, PCDHGA1, NDUFS3, TWNK, PHF7, SEC11C, IFT22,
ARL2, ARL5B, CES2, TMEM223, MACO1, DDX59, TUBG1, VRK3, WDR7, GEMIN7, BTN2A1, EIF3B, MBOAT1, TIGD4, ENO1, EXOC3-AS1, SCRIB, DDX39A, GDAP2, LPP-AS2, MCAT, FAM24B-CUZD1, AP1AR, UBE2T, KIAA1586,
MAU2, ZNF771, NCOA7, STX2, KPTN, TMEM260, LOC90834, CALM1, BTF3L4, ITGB1BP2, EME1, TFIP11, WASHC2A, CAPZA1, GSTO2, RFXANK, NACC1, POLR2F, SETD3, CAMTA2, EIF4ENIF1, PPIL3, MEF2A, CINP, TEP1,
LOC100131726, SLC35E2B, MRPS15, NSMCE1, GTSE1-DT, GOSR2, CCDC92, ATF6, LOC100505549, STN1, CAT, BLOC1S3, EEF1AKMT2, ARRDC4, HSP90B1, ZNF580, C1orf52, CMC1, FAM117B, PWP1, NHLRC2, JPT2, WDR75, ZNF426, YBX1,
RNF167, RMND5A, TBC1D22A, KBTBD6, CNOT10, CTDNEP1, INO80, SRXN1, LYSET, TMEM144, TBX2, PCSK5, PDE10A, TBC1D2, CCDC169-SOHLH2, LOC441242, MYNN, ENDOD1, ORC1, PYGO2, TOX, AP5S1, POLE4, SUPT3H, WDFY3,
GNPNAT1, ZCCHC17, ZNF783, ZNF526, PPCS, CDCA5, CEP120, GABPB2, BICD2, CCSAP, SPON2, SNORD1A, IPPK, GTPBP10, MEIS2, ZCCHC7, RHOBTB2, WDR37, NOL8, RASSF3, USP15, NDE1, LOC100289178, ZNF747, ANGPTL2,
TFAM, MIR484, MMACHC, PARD3B, SPATA24, KIF9, RTL8B, LOC100506895, UCHL3, HARS1, ATP13A1, PGAP1, CRACR2A, NUP214, CCT6A2P, TUT1, ZSCAN16, ZSCAN20, SEC24B, NFATC3, SHARPIN, SPRTN, CYB561D2, QPCTL, MIR199A1,
CAMLG, LOC100132987, SLC30A1, PSMC3IP, TRMT6, ARFIP1, ZNF501, ERCC6, UFSP1, ZFPL1, MED14, HAGH, GPT2, TTC7A, GPRASP3, WDR3, ASAH2B, SCFD1, TIGAR, FRG1, LOC730101, ADORA3, MTMR9LP, ACOX1, LZTR1,
VMA21, GPX7, EBLN3P, ZNF502, EXOSC2, LOC284385, CTSC, BSDC1, CHST12, CLASP1, ARRDC2, MIR3654, DMAC1, RIPK2, RFC2, TRMT1L, RAB8B, BRWD1, CCDC163, MAGOHB, ANKRD52, NAGPA, POLA2, EMD, ASPHD1,
ANKHD1-EIF4EBP3, HES1, DIDO1, ZNF571, COQ8B, ZNF565, TMEM171, RBM10, PEX12, B4GALT5, SCARNA1, DFFB, PLEKHM3, TYW5, MIR1225, H3C4, SMIM13, TMEM140, ARPC1A, ZNF260, SNRNP48, ECD, ACVR2A, HSPE1, ZNF808,
GBP1, CPAP, LOC285074, SLC25A29, GARIN5A, TTC28-AS1, UBL5, TRIM52, TOMM20L, SCML2, RPL13, DHRS1, EIF1AD, PCYOX1, IPO13, MED12, ATG10, TMED4, PDGFRB, TTC31, PLA2G4C, MTRF1L, CHCHD5, MAML3, FBXW2,
POLB, PTCD3, SEC61B, CCDC124, PLGRKT, ABHD11, LOC387723, FGFR1OP2, PLK4, AAR2, LOC100506686, LRRC42, ZNF286A, LOC93622, ETHE1, C1orf74, SMYD2, ATRN, CWF19L2, FPGT-TNNI3K, MCPH1, PDPK1, COA7, PRTG, C2orf76,
VCPKMT, LOC253039, RNF32, ZNF575, SPNS1, WNK1, TPT1, ZNF10, PYCR1, CCDC9, NME1-NME2, LOC729852, ZNF830, FAM185A, CSTF2T, CWC22, MLPH, PCDH18, USP31, NCBP1, RIOK2, PON2, TAF11, TBCA, GAN,
MIMS1, RFK, NADK, ZNF93, PIP4P1, ZBTB35, TOLLIP, PARK7, PEX5, MYLIP, SIRT2, COX7A2, RPL7L1, LEAP2, GTSE1, CETN3, CBFA2T2, FBXL14, ZNHIT1, MRPL47, SMIM7, ZMYM4, ZNF577, ACVR2B, ZC3H7A,
PIGK, CSTF2, ITGB1BP1, CEP290, NSA2, TTI2, PILRB, RPL7, C8orf48, PHF10, SEMA7A, H2AC7, LINC01530, KTN1, CNDP2, RBM26, RPS25, DNAH7, GOT2, PRKACB, RBM5-AS1, MEX3A, ZNF18, USP20, GLIDR,
LOC100506844, HAUS6, ENTR1, MIR155HG, LMLN, ARHGEF17, ZBED10P, SLC16A1, SYCE2, NWD1, DHCR24, ABCD2, USP34, SMIM20, RNF135, FBXW11, BEND7, FASTKD2, WBP11, EDF1, TINF2, LACC1, NUDT16, TRIM3, ADAT2,
GLMN, TTC21B, HECTD2, CROT, POLQ, TEDC2, PDK1, TP53TG1, EXOC8, PTK2B, ARSK, HASPIN, RIOK1, ITGB3BP, H2BC14, POLR2K, SOX12, LINC02901, GNS, LEPROTL1, TIMM29, LTBR, KMT5C, CHCHD6, METTL1,
HELB, ZNF592, PDZD11, HACL1, NUDT11, ZMYM1, C22orf23, IPMK, JRKL, MCEE, VIRMA, SAMD9L, NPTN, SENP2, RETSAT, SUPT5H, DPH7, PCNT, PRDX6, BTBD6, RUNX2, MMP19, LOC100506548, C1R, MOB3A,
ZBTB49, IDH3G, UQCC3, MIR3939, H2AC8, LOC646999, NFATC2, ATP5F1E, RCE1, ELAC2, ACVR1, ADK, CDK7, RACGAP1, VCPIP1, GGCX, FARSB, DDX55, MTHFD2L, MIR1292, SEC24C, COG5, IK, TATDN3, TIMM22,
POLDIP3, LOC728084, CNNM2, RAB33B, PPP3CA, ZBTB26, AKAP11, MRM3, LRP6, UBA7, PSME2, MCTS2, PIBF1, CWC15, MICAL1, XPO5, ELF1, COPB1, ZC3H13, MIR503HG, JMJD6, CCM2, CHLSN, DHX58, LOC728024,
SREBF2, C6orf132, QARS, TONSL, BUB1, DDX5, ZBED11, FERMT1, AGO3, MGC72080, FAM91A1, RAB11FIP2, RNASET2, ZRANB3, PRMT9, ENOX1, KCTD10, FAM24B, LOC100507462, AMZ2, LOC100616668, PITHD1, SEC61G, TRIM59, PRH1-PRR4,
CEP20, ANXA2R, THAP7, ZNF14, LOC100652768, LOC647323, SNORD2, GLOD4, DXO, NSUN6, KIF20B, SERINC5, RNF20, THOC7, S100A3, ZNF440, FZR1, ATRIP, CCDC169, MIR218-1, NTHL1, ABCB10, GEM, LOC202781, HSF2,
SLC25A14, SEPTIN7P2, VPS4A, WDR18, MAK16, DUSP6, MIR4733, SASH1, G6PC3, UPP1, PLCXD2, NUDT9, THADA, MPP7, NMRK1, TMEM101, CENPA, FNTA, SLC33A2, IPO11, ABCC4, ZNF619, HMG20B, MTFR2, PIGP,
RANBP10, KRIT1, SPATA33, PDSS1, RRP15, AGA, TRMT13, PTRH2, ALG14, PPME1, GCC2, GAL3ST4, ZNF45, LRP12, ST7L, PRDM2, HOMER2, TRIM33, RELCH, BTN3A1, NSMCE3, VPS26B, MIR583, ULK4, ENOSF1,
MIR1281, MRPL32, THAP4, TBCB, H2BC21, MIR423, HARS2, NDOR1, SH3BGRL2, STRN, OPHN1, POLR2B, SMC3, RNF32-DT, LCE3A, VTA1, DDX41, EBLN2, ABCD3, ARMCX3, ZSCAN12, TLR3, SNX14, NAA15, LRRC1,
DDX31, NOL7, GFM2, AIFM1, MICU3, FRK, CASTOR3P, WWP2, LOC144486, FLVCR1-DT, SARS2, PDXP, CDK20, CENPH, CAMKMT, CLIP2, MCM8, HNRNPH2, APOBEC2, PIGU, ZNF611, MMS22L, ADA, NOL9, SNORA50C,
RBM7, TMEM256, COMMD8, LUM, RGS5, ABTB2, BBS9, CENATAC, PYGB, SLC38A4, ATP7A, UVRAG, CCDC15, CCDC34, TRMT2B, FCF1, LOC100505894, NGLY1, FANCF, COX7A1, PMPCA, GANC, LYPLA2, MOSMO, SYNRG,
NOL6, AMN1, DCPH1, SREK1IP1, ZBTB45, RPUSD4, AP5Z1, ZNF821, MRPS23, SUGT1, ORC6, CIB1, RERE, CASK, ACAD9, KIF14, SMIM26, ARID4A, MIR29A, TBC1D16, RBBP5, RELA, ARAF, PDZRN3, PSMA3,
OGG1, PEMT, UTS2B, PGM2, ZNF143, GART, RAP1GDS1, TARS2, RECQL, DIPK1A, THRAP3, MIR3184, PSPH, KIF7, LOC100288069, CRNDE, U2SURP, SMIM15, SPTY2D1, ZNF271P, EIF2AK3, FOXL1, CEP126, TM7SF3, CASC3,
ITSN2, NOL11, DRAM2, MIR1288, MTHFSD, MGC15885, MIR3165, INTS7, FAM149B1, FPGT, C7orf25, TUT4, TMEM94, HYCC2, FBXL18, BCAS2, PHRF1, PRCC, MCM5, NUP54, PDHA1, PARP14, LOC284751, NMT2, LRRC49,
CSTB, PGM2L1, TMEM192, RSPH3, EIPR1, MRGBP, PCDHGC5, PCBD2, HSD17B7P2, HSPB2, ZNF234, SAT1, PRMT7, RILPL1, LIG4, PEX1, PABIR1, MRE11, METAP1, MIR3655, CFAP97, XKR6, HTATSF1, SNORD55, HEMK1,
ZNF174, CFAP68, JAK2, ZNF684, FBXL8, GNPTG, MANEA, TOPBP1, VPS4B, ABCF3, ZSCAN2, NIT2, ZNF132, SNAPC5, MYBL1, MANF, COX5B, HNRNPA3, SCAF11, ZNF266, C1QTNF2, MADD, MRTO4, METTL18, FNBP4,
BEST1, TIRAP, PSENEN, MTERF3, TM9SF1, ZNF230, SUMF2, MRPL9, FBXL20, FSBP, ADIPOR2, ABCF2, RAD51AP1, PPP4R3B, TTC39C, PEX13, WDR73, NAA60, PTPN21, YRDC, PFKFB3, SGO1, S100A13, KLHDC1, POP5,
ARMH1, IBTK, PRPSAP2, DHX35, CTPS2, ERCC6L2-AS1, UST, GPATCH2, FDFT1, RAD17, LYSMD3, MRPL12, ARHGAP26, MIS18BP1, CCDC110, RRP7BP, APPL1, RAB35, SIK3, CXXC1P1, SLC7A11, VPS13B, CCDC107, EXOC3, ANKHD1,
PI4KA, WASHC5, KDM4D, UFM1, LOC339290, MRPS16, DISC2, LOC100507250, PPP1R42, ST13, NDUFA5, BTN2A3P, GFPT1, POLR1H, AFG3L1P, KCNAB2, TMEM126A, HEYL, UNG, RYBP, MFN2, DOCK4, UTP14A, CDK11B, TMX2-CTNND1,
SANBR, SLC25A39, IDH3B, TPM2, RAP2C, COQ10B, ISG15, SPR, PPP1R35, ESYT1, KLHDC4, FAF2, DTYMK, ANKMY2, FAM110A, KAT2B, ENDOG, TIMM17A, BCL2L12, NDUFAF8, RAB1B, SMIM11, TAF4B, ZNF773, TCF25,
MYO5A, ARMCX1, DZIP3, ZNF300, SLC39A9, LRTOMT, ZNF346, MCMDC2, CD68, CKLF, ZNF484, DNTTIP2, CEP162, C11orf52, POM121C, ECE1, AMACR, CRKL, DES, MIR155, SLC35B1, THRB, TUFM, CIP2A, YIPF3,
TRIM44, TMEM234, ZSCAN9, COA1, ZSCAN25, KIF13B, MIR554, MBTPS1, DHRS11, HS1BP3, ZNF331, ZNF764, DOLK, TEKT4P2, IARS1, HENMT1, AAAS, COPG1, TIGD7, PTPN23, USP3, POLR1A, LOC100506314, ATP5MC2, CTR9,
NUDT18, ABCB7, ASB3, DELE1, SLC43A2, GHDC, UTP18, GRHPR, NME1, VCF2, PRMT3, TOR1B, PNKD, SLC66A1LP, EFCAB14, SLC26A6, WDR55, ZNF784, PMS1, SLC71A3P, CCDC28B, SP110, MED30, NDUFAF7, IRAK4,
LAMTOR2, TECPR1, VSIG10, MAPK8IP3, CS, B9D2, LOC148413, TMSB15A, TBL3, LBX2, NUMA1, CLUH, NUP133, RBMX2, TYSND1, ZNF302, ROS1, GMPPA, MIGA2, TMTC3, CKS2, EXOSC9, TRAPPC14, NCAPG, NAPEPLD,
IRGQ, NAA40, ZNF510, ARMC1, RUNDC1, EXO5, LOC100287015, CRPPA, CEP83, CHMP2A, SKA3, GOLGA8B, TRIAP1, EMC4, LOC100130557, OSTM1, FAM229B, ADHFE1, KATNIP, PARVA, CDK5RAP1, NDUFAF5, LOC728558, ST20, TMX4,
MIR3652, SHROOM4, CDKN2AIP, RWDD2A, ELP3, GFER, PACS2, SWSAP1, APBB1, SAP30, CTDP1, YAE1, ELOF1, RALBP1, OAZ2, ARSA, TRMT5, RAVER1, HEXA-AS1, TUBB2A, A1BG, CEBPZ, WDR82, TRADD, ADORA2B,
GPATCH4, ADAMTS12, ZNF142, TRIM32, APTX, GUSB, NEK11, LYAR, GNB2, ZSWIM2, SFRP4, CXCL2, SPCS2, PREPL, RALGAPA1, NAA50, TMEM208, OGFOD1, EEIG2, NDUFB11, LOC100507634, PRR13, TYW2, GPAM, LOC149086,
COG4, BPGM, HERC3, RHBDD2, LAMTOR4, SCO1, XPC, SLX4, SLC9B1, MLKL, GLIS3, IFITM2, RAB40C, ZNF322, GOLGA2, AREL1, SWT1, VPS37C, PIM3, CDKN2B, CEP135, HOOK2, NAGA, SLC22A5, GTF3C5,
PELO, LOC100505648, UAP1L1, ZCCHC9, MEX3B, GLIPR2, ARL15, TMEM107, KLF16, NARF, INKA2, STEAP2, TPM3, ATG9A, ANKRD26, ZNF398, KIAA0825, SMIM10, IL6, DECR2, DPY19L4, ATPAF1, BOLA3, LNP1, MSH6,
NDUFA13, GMCL1, TAF6L, ZNF823, VTI1A, LOC100507600, ZNF8, MAD1L1, TMEM42, ADPRM, AP3B1, DAAM2, NPM3, AARSD1, RABL6, NUP93, EDEM2, METTL25, UBXN8, QTRT2, ABCC5, MINK1, ARHGEF28, MPST, FSAF1
